# cell surface receptor protein serine/threonine kinase signaling pathway

Organism: Mus musculus
Source: Gene Ontology annotations
Aspect: biological process
Evidence codes: IBA biological aspect of ancestor; IDA direct assay; IEA electronic annotation; IGI genetic interaction; IPI physical interaction; ISO sequence orthology; TAS traceable author statement

The series of molecular signals initiated by an extracellular ligand binding to a receptor on the surface of the target cell where the receptor possesses serine/threonine kinase activity, and ending with the regulation of a downstream cellular process, e.g. transcription.

Genes annotated directly (12):
- Akap3 (A kinase anchor protein 3): acts upstream of or within, IPI with Prkaca PMID:10319321 | involved in, IBA
- Akap4 (A kinase anchor protein 4): acts upstream of or within, IPI with Prkar2b PMID:9852104 | involved in, IBA
- Akap7 (A kinase anchor protein 7): acts upstream of or within, ISO PMID:9545239
- Bmpr1b (bone morphogenetic protein receptor, type 1B): acts upstream of or within, IGI with Mapk14 PMID:18363966; IGI with Trps1 PMID:18363966; IGI with Gdf5 PMID:18363966 | involved in, IEA
- Bmpr2 (bone morphogenetic protein receptor type 2): involved in, IEA; ISO
- Ecsit (ECSIT signalling integrator): acts upstream of or within, IDA PMID:10465784; IPI with Traf6 PMID:10465784 | involved in, IBA
- Gdf5 (growth differentiation factor 5): acts upstream of or within, IGI with Bmpr1b PMID:18363966; IGI with Mapk14 PMID:18363966; IGI with Trps1 PMID:18363966 | involved in, IEA
- Mapk14 (mitogen-activated protein kinase 14): acts upstream of or within, IGI with Bmpr1b PMID:18363966; IGI with Trps1 PMID:18363966; IGI with Gdf5 PMID:18363966
- Myd88 (myeloid differentiation primary response gene 88): acts upstream of or within, TAS PMID:10465784
- Pakap (paralemmin A kinase anchor protein): acts upstream of or within, IPI with PR:P12367 PMID:9497389
- Ppm1l (protein phosphatase 1 (formerly 2C)-like): acts upstream of or within, IDA PMID:12823230
- Trps1 (transcriptional repressor GATA binding 1): acts upstream of or within, IGI with Bmpr1b PMID:18363966; IGI with Mapk14 PMID:18363966; IGI with Gdf5 PMID:18363966

Genes annotated directly: involved in, IEA (12):
Acvr1, Acvr1b, Acvr1c, Acvr2a, Acvr2b, Acvrl1, Amhr2, Bmpr1a, Ly6g6e, Runx2, Tgfbr1, Tgfbr2

Genes annotated directly: involved in, IBA (11):
Akap11 Bmp15 Bmp3 Gdf10 Gdf15 Gdf9 Inha Inhba Inhbb Inhbc Inhbe

Further genes annotated to more specific terms (177):
Chrdl1, Cytl1, Bmp7, Trp53, Mir125a, Lefty2, Gdf1, Dsg4, Hpgd, Bmp8a, Src, Bmp5, Zfyve9, Ptk2, Skil, Ndp, Mir145a, Lef1, Arrb2, Tab1, Wwtr1, Lrp1, Fut8, Zic2, Fshb,
Bmp4, Id1, Msx1, Zfp128, Sostdc1, Wnt1, Becn1, Scube1, Chrd, Nodal, Tgfbr3l, Bmp8b, Atf2, Zyx, Spi1, Atf3, Prmt1, Scube2, Lrrc32, Fermt2, Gdf11, Gcnt2, Smad6, Egr1, Pml,
Amh, Nog, Tgif1, Appl2, Lgals9, Jun, Cited1, Smad4, Smad2, Gdf7, Pxn, Dab2, Rgma, Rgmb, Wnt3a, Pdcd4, Stat3, Ror2, Hivep1, Nlk, Mirlet7b, Fos, Cdh5, Tgfb2, Map3k7,
Parp1, Cripto, Gdnf, Hfe, Ltbp4, Cfc1, Fst, Mirlet7f-1, Selenon, Dcp1a, Mirlet7d, Mir210, Arap1, Mirlet7f-2, Dlx5, Cited2, Itgb6, Cdkn2b, Ltbp1, Tgif2, Tnrc6c, Zcchc12, Bmp10, Usp9x, Smad7,
Usp15, Etv2, Mir16-1, Scx, Col1a2, Cldn5, Col3a1, Bambi, Mapk8, Smad9, Zmiz1, Smad3, Megf8, Mir145b, Dusp22, Hipk2, Slc39a5, Creb1, Mir122, Ccl2, Foxh1, Magi2, Eid2, Ccn3, Gdf6,
Lefty1, Adam9, Map1lc3a, Tmem119, Smad1, Itgb8, Dlx3, Pparg, Gdf2, Ltbp3, Bmper, Comp, Mir143, Mirlet7a-1, Bmp2, Sirt1, Appl1, Ptprk, Mapk3, Vsir, Mir23a, Eng, Ext1, Sack1g, Scube3,
Ero1a, Smurf1, Itgb5, Ddx5, Msx2, Rgcc, Wfikkn2, Map3k1, Rbpms, Smad5, Wfikkn1, Mir147, Nfia, Bmp6, Tgfb1, Mstn, Mir329, Smpd3, Hjv, Erfe, Tgfb3, Twsg1, Il13, Gdf3, Tgfbr3,
Il13ra2, Tmem100

Identifier: GO:0007178
Synonyms: transmembrane receptor protein serine/threonine kinase signalling pathway
Parent terms: is a enzyme-linked receptor protein signaling pathway
Child terms with annotated genes: SMAD protein signal transduction (28); transforming growth factor beta receptor superfamily signaling pathway (188); anti-Mullerian hormone receptor signaling pathway (5)
